Set: cyclic nucleotide binding
Species: Homo sapiens
Database: Harmonizome dataset GO Molecular Function Annotations 2025
Description: Interacting selectively and non-covalently with a cyclic nucleotide, a nucleotide in which the phosphate group is in diester linkage to two positions on the sugar residue. (Gene Ontology, GO_0030551)
Link: http://amigo.geneontology.org/amigo/term/GO:0030551
Set type: molecular function
Association: gene-molecular function associations from curated gene annotations
Measurement: association by literature curation

Genes (27):
- PDE4D (phosphodiesterase 4D)
- PDE4A (phosphodiesterase 4A)
- PDE5A (phosphodiesterase 5A)
- POPDC3 (popeye domain cAMP effector 3)
- PRKAR2B (protein kinase cAMP-dependent type II regulatory subunit beta)
- CNGB3 (cyclic nucleotide gated channel subunit beta 3)
- CNGA2 (cyclic nucleotide gated channel subunit alpha 2)
- PDE4B (phosphodiesterase 4B)
- PRKAR1B (protein kinase cAMP-dependent type I regulatory subunit beta)
- POPDC1 (popeye domain cAMP effector 1)
- STING1 (stimulator of interferon response cGAMP interactor 1)
- RAPGEF4 (Rap guanine nucleotide exchange factor 4)
- PRKAR2A (protein kinase cAMP-dependent type II regulatory subunit alpha)
- CNGA4 (cyclic nucleotide gated channel subunit alpha 4)
- CNGB1 (cyclic nucleotide gated channel subunit beta 1)
- RAPGEF3 (Rap guanine nucleotide exchange factor 3)
- CNGA1 (cyclic nucleotide gated channel subunit alpha 1)
- PDE10A (phosphodiesterase 10A)
- PDE11A (phosphodiesterase 11A)
- CNBD2 (cyclic nucleotide binding domain containing 2)
- RAPGEF2 (Rap guanine nucleotide exchange factor 2)
- CNGA3 (cyclic nucleotide gated channel subunit alpha 3)
- PDE2A (phosphodiesterase 2A)
- POPDC2 (popeye domain cAMP effector 2)
- KCNH1 (potassium voltage-gated channel subfamily H member 1)
- PRKAR1A (protein kinase cAMP-dependent type I regulatory subunit alpha)
- HCN1 (hyperpolarization activated cyclic nucleotide gated potassium channel 1)
